Organism: Homo sapiens
Source: ChEA3 tissue library, hematopoietic
Content: genes co-expressed with the factor in samples of this tissue

Co-expressed genes (300):
EIF1P4, CIAPIN1P, OR7E148P, OR7E46P, LUZP4, ZNF235, GPR31, MTRF1, SMARCAL1, RP11-122L4.2, OR7E12P, AC092106.2, EEF1DP7, DNHD1, RAD51L3-RFFL, TUBGCP3, LRRC63, SLC27A6, PTPN20, AC093166.4, SLC27A2, SLC15A2, RPLP1P11, RP11-345K20.2, CBY1,
UBR2, EIF5B, AASS, RPL18AP7, EEPD1, GOLGB1, TRPC6P1, ADGRE2, P2RX7, MSRB2, RP11-475E11.2, ALDOAP1, NEK11, DCAF16, UBE2D4, DNAJC18, EGFEM1P, RHEBP1, GLG1, KIF1B, OR7E126P, WNT4, LRRC37A, IQGAP2, HSDL1,
CDC23, MRPL49, F2RL1, DGKA, PLA2G4F, SCAPER, NFATC2IP, MECOM, NFE2L3P1, HNRNPA3P1, TXNP6, RPL23AP19, ZNG1C, TNS3, CHMP7, BTF3P5, CCDC32, NPY6RP, KIF5A, PSTPIP2, FNTA, RHEBP2, OR7E162P, RPL10AP3, NDUFS5P1,
GPR21, ZNF740, BBS5, RP11-744K17.8, SPAG8, IGSF10, SPEF2, RP4-777O23.3, ACSF3, MRM2, RP11-371A22.1, RNPC3, LONRF1, RP11-638L3.4, AIPL1, GUCY1A1, NRG4, EIF5A2P1, SAMD4A, P2RY14, CNNM3, SSUH2, RP6-127F18.2, RLIMP1, RPSAP76,
RAC1P2, CIAPIN1, ALDH1A1, SUPT7L, WIPF1, ZNF576, NPM1P22, C1orf210, GPR108, RP3-342P20.2, CTB-134H23.2, TASP1, RBSN, CCDC197, FKBP9, FRG1CP, GAL3ST1, OMG, EYS, TYRO3, LY6G5B, ATP5PBP1, MYPOP, TNNT3, TTLL9,
PABIR1, PHKG1, KCNJ14, PRDM7, SYT16, TMEM167A, WI2-89927D4.1, GRID1, CTB-102L5.4, MTF1, HMGB1P14, AMN1, SRP9P1, GPRASP1, IL17RC, C8orf34, RP11-460G11.2, RP11-613H2.2, PLXNC1, CCDC33, AC009977.1, TBX4, AC007365.4, WDR53, RBM48,
RP4-669P10.19, FUT2BP, EEF1A1P30, TRAP1, OVCH2, PIGY, CCDC73, MARCHF2, AKR1B15, DGUOK, DMKN, FRMPD1, ASB18, STON2, RNF214, NPAP1P2, SEMA3D, ABCB1, SENP5, RP11-113C12.2, AOC4P, SYT17, LECT2, LRRC37A7P, CSTL1,
ESD, OPA3, PARP16, SUSD5, FBXO22, MAN2A2, GRM7, IYD, WDFY4, ZFP42, COPRS, CLDN18, FBXO17, UPK1A, SLC6A4, AGAP4, YEATS2, ANKRD62, SV2C, AC005086.3, KCNJ5, SETBP1, MIR9-1HG, GLRX3, ETHE1,
CDK5RAP2, TCF23, DLG1, ELMOD2, COLEC11, PCDHB1, LY6K, SLC30A2, AQP6, CLDN4, ARSL, FSTL4, AP4M1, RIGI, GPR37L1, HTATIP2, PCDHGB8P, AMY1A, SPAAR, AMY1B, SLC24A2, RGS13, MACROD2, SLC6A20, HARS1,
SLC52A1, AKR7L, DENND2C, ATP2B1, IGFL4, GPLD1, DLGAP1, GUSBP2, NUDT6, SYNPO2L, SLC16A5, POM121L7P, OR7E59P, CBLN2, RP11-462B18.1, GON4L, ZNF248, CNIH3, BMS1P8, MYH7B, ITIH5, TSGA13, PRKN, PRELP, SCG3,
ACSM2A, SSTR2, ANKRD30B, RPL7L1P1, POU6F1, NT5M, SLC35F1, CELA3B, PHACTR1, MAGI2, AC092881.1, OCIAD2, SPDYE2B, SLC36A3, NOL3, GIN1, SPRED3, AC105339.1, MEFV, AP4S1, POP5, EXOSC3, RNF157, ZNF667, KCNA2,
CDHR3, ECHS1, RP11-366M4.15, SPACA7, DFFB, RP11-546B8.5, PLEKHA1, CCDC8, RP11-849H4.2, RP11-648O15.1, DNAAF6, PLEKHA8, MPP4, CCDC148, NPFFR1, CCM2, VWC2, BUB3, PRH1-PRR4, SCN2B, SLC44A3-AS1, LGI1, RSF1, MITD1, TOP6BL

Transcription factor: ZNF347 (zinc finger protein 347)
